Organism: Homo sapiens
Source: ChEA3, ARCHS4 co-expression library
Content: the 300 genes whose expression follows the factor's most closely across public RNA-seq samples

Co-expressed genes (300):
FOXR1, TNP2, KHDC1L, COTL1P2, ZNF723, PRAMEF18, PRAMEF19, ELOCP21, DPPA3, DPPA3P2, TRIM60, RPS27P5, BRDT, DUXA, KHDC3L, ALPG, DPRX, TPRX1, OR5E1P, DNAJC15, PDCL3, SPATA31B1P, ZSCAN5B, TPRX2, PRAMEF22,
ZNF735, DNMT3L, DUXB, SOX15, RPL7P43, PRAMEF6, PRAMEF15, PGBD4P8, TMEM31, ARGFX, VN1R87P, BECN2, PRAMEF4, NLRP2, DPPA5, PRSS41, OR11H5P, ZNF280A, NAA11, NLRP7, PRAMEF17, ZIM3, PRAMEF5, FAM151A, GIP,
TRIM75, FMR1NB, KHDC1P1, PRAMEF27, C1DP2, FAM162B, PRAMEF20, NMNAT1P2, HDGFL1, KLRG2, ZNF728, MPC1L, ZSCAN4, RBPJP2, OR2T12, DAZL, HNRNPCL1, PRAMEF25, KLF17, OOEP, B4GALNT2P1, PRAMEF26, HNRNPCL3, ZNF28, TRIM61,
ZNF729, USP54, DPPA2, ZNF679, GDF9, ZNF676, AGGF1P9, NANOGNB, GPR61, FGF4, PRAMEF11, MAGEB4, DNAJB3P, CTSLP1, CPSF4L, SSX4, SSX4B, NLRP9, NPIPB7, MBD3L2, UBTFL3, OOSP2, SSX6P, HORMAD1, MORF4L1P4,
UBTFL5, SRD5A3P1, GINS3, C1DP4, PRAMEF9, FAM209A, SHISA9, RTP3, DEFB122, ACTL8, GDAP1, CFAP58, ZNF296, RPS4XP14, TMC2, SSU72L3, ABRAXAS1, BIK, KRT18P24, LEUTX, FIGLA, WDR47, ZNF135, HNRNPCL4, PNLDC1,
ALKBH1, FOXI3, SSX2, SPDYC, ZFP42, POLHP1, TEAD4, ATP6V1B1, OR8G5, ELOBP2, ZP4, UBTFL2, NANOG, GOLGA8T, OXT, CCNE1, METTL21A, ASRGL1, MKRN4P, ARL4D, SSX2B, EIF4A3P1, SSX9P, IL17B, HENMT1,
NME5, ZNF398, PRR23B, LUZP4, GPHA2, OR9A4, PIWIL2, CPEB1, RAD51, ZNF716, VN1R2, ZNF840P, RBMY1F, NANOGP1, TDRD10, NOXRED1, YPEL2, CIMAP2, AUNIP, GOLGA6C, FXYD4, HNRNPCL2, RPL21P108, FAM171B, SMC1B,
PRR13, METTL16, ATP2B2, DCAF4, SLC15A2, ORC6, HSF2BP, MYBL2, TPRXL, HNRNPA1L2, OR51H1, CENPA, IGHVII-44-2, H1-1, ZNF733P, ZNF99, TUBB8P7, TBPL2, RBM46, DDX43, LYPD4, ZNF665, CHMP4BP1, ADAD1, NLRP13,
MTCYBP29, SRSF12, WEE2, VCX, CDK7, PAGE2B, ALG1L15P, TRIM77, PACRGL, RSPH10B, HNRNPKP4, NDUFAB1, KPNA7, HYLS1, TOMM22P3, TPTE, RPL10L, BCL2L10, MBD3L5, MTCO1P1, AURKC, MAP1LC3B2, HAVCR1, TRIML1, IGHVII-33-1,
TRIML2, MTCO2P27, OR5AS1, RNF17, ZP2, DSCC1, RPL21P41, TRIM77BP, UNC13C, CHEK1, C2CD3, ZNF734P, OIP5, MS4A15, TUBA3D, SUN3, TUBBP5, TOPAZ1, SSU72L5, YWHAEP1, BTG4, ZNF200, FRAT2, RPS26P8, HMGB3P6,
TUBB7P, TSPY2, FAM222B, EBLN1, EIF5AP4, HERC5, ATP1B3P1, PDPN, PKD1L3, TIGAR, ERP29P1, OR7D1P, FTH1P20, MAJIN, ATG5, A4GALT, COX7B2, ZNF215, ZNF560, NLRP4, RPL9P18, TRIM6, ATG3, SIAH1, MAEL,
TCL1A, SNAI1P1, LAMTOR3P1, GATA6, B3GNT7, LCMT1, IGHEP1, S100PBP, TUBB8B, TEX11, SLC25A16, HMGN2P28, DCAF4L2, ABCC6P1, GANAB, NACA2, VCX3A, CHTOP, RBMXL2, RPA2P2, CEP85L, SLC9C1, RHOXF1P3, PRAMEF30P, VCY

Transcription factor: ZNF534 (zinc finger protein 534)
